Regulator: Mzf1 (myeloid zinc finger 1)
Species: Mus musculus
Database: RegNetwork

Targets (7):
- Mzf1 (myeloid zinc finger 1)
- Zfp473 (zinc finger protein 473)
- Zfp513 (zinc finger protein 513)
- Zfp623 (zinc finger protein 623)
- Zfp688 (zinc finger protein 688)
- Zfp768 (zinc finger protein 768)
- Zscan2 (zinc finger and SCAN domain containing 2)
